Organism: Homo sapiens
Source: DisGeNET, curated associations
Class: Neoplastic Process

Associated genes (16):
- MGMT (O-6-methylguanine-DNA methyltransferase): score 0.36; ORPHANET; 2 papers
- IDH1 (isocitrate dehydrogenase (NADP(+)) 1): score 0.35; ORPHANET; 1 papers
- TP53 (tumor protein p53): score 0.35; ORPHANET; 1 papers
- EGFR (epidermal growth factor receptor): score 0.31; ORPHANET; 2 papers
- VEGFA (vascular endothelial growth factor A): score 0.31; CTD; 1 papers
- CYP2B6 (cytochrome P450 family 2 subfamily B member 6): score 0.30; CTD; 2 papers
- CYP2C18 (cytochrome P450 family 2 subfamily C member 18): score 0.30; CTD; 1 papers
- FGFR1 (fibroblast growth factor receptor 1): score 0.30; ORPHANET; 1 papers
- FGFR3 (fibroblast growth factor receptor 3): score 0.30; ORPHANET; 1 papers
- NFKBIA (NFKB inhibitor alpha): score 0.30; ORPHANET; 1 papers
- POR (cytochrome p450 oxidoreductase): score 0.30; CTD; 1 papers
- PPARG (peroxisome proliferator activated receptor gamma): score 0.30; ORPHANET; 1 papers
- TACC1 (transforming acidic coiled-coil containing protein 1): score 0.30; ORPHANET; 1 papers
- LZTR1 (leucine zipper like post translational regulator 1): score 0.30; ORPHANET; 2 papers
- TACC3 (transforming acidic coiled-coil containing protein 3): score 0.30; ORPHANET; 1 papers
- SEPTIN14 (septin 14): score 0.30; ORPHANET; 2 papers

Disease: gliosarcoma
UMLS: C0206726
